Organism: Homo sapiens
Source: Harmonizome dataset DISEASES Experimental Gene-Disease Association Evidence Scores
Set type: disease
Association: gene-disease associations by integrating evidence from experimental studies
Measurement: genetic association by data aggregation from genome-wide association and other genetic association studies

Genes (51):
IRF4 IKZF1 BAK1 ARID5B RPLP1 ACOXL FARP2 IRF8 PRKD2 HLA-DRB1 PYGL TP63 OR8U3 MAP1LC3B2 HLA-DQA1 MTAP CDKN2A DKK1 MYRIP SP140 ZNF221 CEBPE FKRP CYLC2 PPP2R5E
PTPRJ DDC SLCO3A1 SKA1 INTS10 TBXAS1 RYR2 KCNE4 PPP4R4 MMADHC CPEB1 PPARGC1A ST6GALNAC3 MAGI2 PDE4B CENPF RIT2 BRMS1L KCNMB2 GCSAML CFHR2 TIGAR NPFFR1 DISC1 PARD3
METTL4

Gene list: lymphoid leukemia
